Gene list: positive regulation of mitotic cell cycle phase transition (GO:1901992)
Species: Danio rerio
Database: FishEnrichr library GO Biological Process 2018
Set type: genes annotated to a Gene Ontology biological process

Genes (14):
- cdca5 (cell division cycle associated 5)
- cdc25b (cell division cycle 25B)
- ccnd2b (cyclin D2, b)
- anapc4 (anaphase promoting complex subunit 4)
- ccnd1 (cyclin D1)
- cdc45 (CDC45 cell division cycle 45 homolog (S. cerevisiae))
- si:ch211-152f23
- cdc25d (cell division cycle 25 homolog d)
- ccnd2a (cyclin D2, a)
- ccnd3 (cyclin D3)
- recql4 (RecQ helicase-like 4)
- ppp1r7 (protein phosphatase 1, regulatory (inhibitor) subunit 7)
- anapc11 (APC11 anaphase promoting complex subunit 11 homolog (yeast))
- anapc5 (anaphase promoting complex subunit 5)
